# infective

Organism: Homo sapiens
Source: Harmonizome dataset GeneRIF Biological Term Annotations
Set type: biological term
Association: gene-biological term associations from literature-supported statements describing functions of genes
Measurement: association by literature curation

Genes (22):
- AQP9 (aquaporin 9)
- CAMP (cathelicidin antimicrobial peptide)
- CD209 (CD209 molecule)
- CRH (corticotropin releasing hormone)
- CRP (C-reactive protein)
- CXCL8 (C-X-C motif chemokine ligand 8)
- DEFB4A (defensin beta 4A)
- FCGR2A (Fc gamma receptor IIa)
- GP1BA (glycoprotein Ib platelet subunit alpha)
- HLA-B (major histocompatibility complex, class I, B)
- HPRT1 (hypoxanthine phosphoribosyltransferase 1)
- IFNG (interferon gamma)
- IL1A (interleukin 1 alpha)
- IL6 (interleukin 6)
- ITGA2B (integrin subunit alpha 2b)
- ITGB3 (integrin subunit beta 3)
- LBP (lipopolysaccharide binding protein)
- MBL2 (mannose binding lectin 2)
- PLVAP (plasmalemma vesicle associated protein)
- PPBP (pro-platelet basic protein)
- S100A11 (S100 calcium binding protein A11)
- TNNI3 (troponin I3, cardiac type)
